# GGAGGAC

Organism: Homo sapiens
Source: miEAA, miRBase Seed family mature

microRNAs (1):
- hsa-miR-7154-3p
